Organism: Rattus norvegicus
Source: miRDB v6.0
Method: targets predicted by MirTarget, scored from 50 to 100; a score above 80 is most likely real

Predicted targets, score 80 to 90 (72):
- Adora2a (adenosine A2a receptor)
- Rcsd1 (RCSD domain containing 1)
- Galnt7 (polypeptide N-acetylgalactosaminyltransferase 7)
- Slc16a1 (solute carrier family 16 member 1)
- Arid3b (AT-rich interaction domain 3B)
- Pomk (protein-O-mannose kinase)
- Ezh1 (enhancer of zeste 1 polycomb repressive complex 2 subunit)
- Cpg1 (candidate plasticity gene 1)
- Mturn (maturin, neural progenitor differentiation regulator homolog)
- Pgf (placental growth factor)
- Proser1 (proline and serine rich 1)
- Lrp2bp (Lrp2 binding protein)
- Hr (HR, lysine demethylase and nuclear receptor corepressor)
- Nfatc2 (nuclear factor of activated T-cells 2)
- Cdipt (CDP-diacylglycerol--inositol 3-phosphatidyltransferase)
- Mapk8 (mitogen-activated protein kinase 8)
- Eif3b (eukaryotic translation initiation factor 3, subunit B)
- Slc25a25 (solute carrier family 25 member 25)
- Pptc7 (protein phosphatase targeting COQ7)
- Myo18a (myosin XVIIIa)
- Dvl1 (dishevelled segment polarity protein 1)
- Slc25a26 (solute carrier family 25 member 26)
- Numa1 (nuclear mitotic apparatus protein 1)
- Ddx39a (DExD-box helicase 39A)
- Slc38a3 (solute carrier family 38, member 3)
- Pik3cb (phosphatidylinositol-4,5-bisphosphate 3-kinase, catalytic subunit beta)
- Fam163b (family with sequence similarity 163, member B)
- Eps8l1 (EPS8 signaling adaptor L1)
- Rab4b (RAB4B, member RAS oncogene family)
- Gpihbp1 (glycosylphosphatidylinositol anchored high density lipoprotein binding protein 1)
- P2rx6 (purinergic receptor P2X 6)
- Gpr6 (G protein-coupled receptor 6)
- Tbl1xr1 (TBL1X/Y related 1)
- Aar2 (AAR2 splicing factor)
- Nabp2 (nucleic acid binding protein 2)
- Sigmar1 (sigma non-opioid intracellular receptor 1)
- Baz2a (bromodomain adjacent to zinc finger domain, 2A)
- Afmid (arylformamidase)
- Rgs12 (regulator of G-protein signaling 12)
- Tmem41a (transmembrane protein 41a)
- Thy1 (Thy-1 cell surface antigen)
- Umod (uromodulin)
- Ceacam1 (CEA cell adhesion molecule 1)
- Dll1 (delta like canonical Notch ligand 1)
- Lhx6 (LIM homeobox 6)
- Abcc5 (ATP binding cassette subfamily C member 5)
- Arrdc2 (arrestin domain containing 2)
- Tnpo1 (transportin 1)
- Epn3 (epsin 3)
- Fchsd1 (FCH and double SH3 domains 1)
- Mink1 (misshapen-like kinase 1)
- Lrrc1 (leucine rich repeat containing 1)
- Uggt1 (UDP-glucose glycoprotein glucosyltransferase 1)
- 6430548M08Rikl (RIKEN cDNA 6430548M08 gene like)
- Odf2l (outer dense fiber of sperm tails 2-like)
- Eps8l2 (EPS8 signaling adaptor L2)
- Ptprj (protein tyrosine phosphatase, receptor type, J)
- Itpk1 (inositol-tetrakisphosphate 1-kinase)
- Pla2g3 (phospholipase A2, group III)
- Nherf2 (NHERF family PDZ scaffold protein 2)
- Ndc1 (NDC1 transmembrane nucleoporin)
- Fgd3 (FYVE, RhoGEF and PH domain containing 3)
- Fcho1 (FCH and mu domain containing endocytic adaptor 1)
- Agmo (alkylglycerol monooxygenase)
- Usp20 (ubiquitin specific peptidase 20)
- Akr7a3 (aldo-keto reductase family 7 member A3)
- Lypla1 (lysophospholipase 1)
- Ccr10 (C-C motif chemokine receptor 10)
- Slc12a3 (solute carrier family 12 member 3)
- Pter (phosphotriesterase related)
- Pcdh20 (protocadherin 20)
- Rexo1 (RNA exonuclease 1 homolog)

Predicted targets, score 90 to 100 (34):
Ammecr1l Atg4b Atp2a3 Bacc1 Camta1 Ccdc167 Cpsf4 Dolpp1 Eola1 Fbln5 Ipo7 Kbtbd2 Lsm12 Luzp1 Med19 Naa15 Naa50 Nmb Nol10 Peli3 Pex7 Rasgef1c Scp2d1 Sec24c Sema4d
Slc20a2 Slc8a1 Smarcd1 Tmem248 Tspan11 Zbtb20 Zbtb39 Zfand3 Zfp609

Transcript models since retired from RefSeq, score 80 or more (1):
NM_001107027

microRNA: rno-miR-214-3p
